Organism: Mus musculus
Source: Alliance of Genome Resources curated wild-type expression
Aspect: anatomical structure

Genes expressed here (76):
- Rgmb (repulsive guidance molecule family member B): (TS28, RNA in situ) PMID:23457482
- Cdh19 (cadherin 19, type 2): (TS27, RNA in situ) PMID:22102170; (TS28, RNA in situ) PMID:22102170
- Pard3 (par-3 family cell polarity regulator): (TS28, immunohistochemistry) PMID:10934475
- Cyfip2 (cytoplasmic FMR1 interacting protein 2): (TS28, immunohistochemistry) PMID:31853374
- Elmo2 (engulfment and cell motility 2): (TS28, RNA in situ) PMID:31521773
- Cck (cholecystokinin): (TS28, immunohistochemistry) PMID:19892785
- Syp (synaptophysin): (TS27, immunohistochemistry) PMID:22822464
- Cdh24 (cadherin-like 24): (TS27, RNA in situ) PMID:22102170; (TS28, RNA in situ) PMID:22102170
- Trim2 (tripartite motif-containing 2): (TS28, knock-in reporter) PMID:18687884
- Cdh22 (cadherin 22): (TS28, RNA in situ) PMID:22102170; (TS27, RNA in situ) PMID:22102170; 1 more
- Cdh20 (cadherin 20): (TS28, RNA in situ) PMID:22102170; (TS27, RNA in situ) PMID:22102170
- Pard6a (par-6 family cell polarity regulator alpha): (TS28, immunohistochemistry) PMID:10934475
- Pvalb (parvalbumin): (TS28, immunohistochemistry) PMID:25761792
- Megf9 (multiple EGF-like-domains 9): (TS28, immunohistochemistry) PMID:16981854
- Adgrl1 (adhesion G protein-coupled receptor L1): (TS28, RNA in situ) PMID:38713721
- Rspo2 (R-spondin 2): (TS28, RNA in situ) PMID:37651925
- Cyfip1 (cytoplasmic FMR1 interacting protein 1): (TS28, immunohistochemistry) PMID:31853374
- Efhc1 (EF-hand domain (C-terminal) containing 1): (TS28, immunohistochemistry) PMID:20015616
- Arf3 (ARF GTPase 3): (TS28, immunohistochemistry) PMID:38227057
- Mecp2 (methyl CpG binding protein 2): (TS28, RNA in situ) PMID:15780747
- Neo1 (neogenin): (TS28, immunohistochemistry) PMID:23457482
- Tenm3 (teneurin transmembrane protein 3): (TS28, RNA in situ) PMID:38713721
- Cdh11 (cadherin 11): (TS28, RNA in situ) PMID:22102170; (TS27, RNA in situ) PMID:22102170
- Omg (oligodendrocyte myelin glycoprotein): (TS28, immunohistochemistry) PMID:19892785
- Lpar4 (lysophosphatidic acid receptor 4): (TS27, immunohistochemistry) PMID:41411209; (TS28, immunohistochemistry) PMID:41411209
- Hcn2 (hyperpolarization-activated, cyclic nucleotide-gated K+ 2): (TS27, immunohistochemistry) PMID:25761792
- Crbn (cereblon): (TS28, immunohistochemistry) PMID:20131966
- Cadps (Ca2+-dependent secretion activator): (TS28, immunohistochemistry) PMID:16506193
- Cdh7 (cadherin 7, type 2): (TS28, RNA in situ) PMID:22102170
- Cntn2 (contactin 2): (TS27, immunohistochemistry) PMID:11044395
- Arf2 (ARF GTPase 2): (TS28, immunohistochemistry) PMID:38227057
- Bsg (basigin): (TS28, immunohistochemistry) PMID:18456655
- Cdh18 (cadherin 18): (TS28, RNA in situ) PMID:22102170; (TS27, RNA in situ) PMID:22102170
- Kmt5b (lysine methyltransferase 5B): (TS28, RNA in situ) PMID:36897941
- Slc17a5 (solute carrier family 17 (anion/sugar transporter), member 5): (TS28, immunohistochemistry) PMID:16023578
- Rspo3 (R-spondin 3): (TS28, RNA in situ) PMID:37651925
- Cdh8 (cadherin 8): (TS28, RNA in situ) PMID:22102170
- Sema4f (sema domain, immunoglobulin domain (Ig), TM domain, and short cytoplasmic domain): (TS28, RNA in situ) PMID:21945643
- Chmp2b (charged multivesicular body protein 2B): (TS28, immunohistochemistry) PMID:25698751
- Gjc2 (gap junction protein, gamma 2): (TS28, RNA in situ) PMID:11160382
- Gprin1 (G protein-regulated inducer of neurite outgrowth 1): (TS28, immunohistochemistry) PMID:18729205
- Tenm2 (teneurin transmembrane protein 2): (TS28, RNA in situ) PMID:38713721
- Tenm1 (teneurin transmembrane protein 1): (TS28, RNA in situ) PMID:38713721
- Calb2 (calbindin 2): (TS28, immunohistochemistry) PMID:33100228
- Epop (elongin BC and polycomb repressive complex 2 associated protein): (TS28, RNA in situ) PMID:23180766
- Rgma (repulsive guidance molecule family member A): (TS28, RNA in situ) PMID:23457482
- Cdh10 (cadherin 10): (TS28, RNA in situ) PMID:22102170; (TS27, RNA in situ) PMID:22102170
- Rbfox3 (RNA binding protein, fox-1 homolog (C. elegans) 3): (TS28, immunohistochemistry) PMID:33100228
- Jph4 (junctophilin 4): (TS28, RNA in situ) PMID:14559359
- Jph3 (junctophilin 3): (TS28, RNA in situ) PMID:14559359
- Plppr5 (phospholipid phosphatase related 5): (TS28, immunohistochemistry) PMID:35496908
- Sema6c (sema domain, transmembrane domain (TM), and cytoplasmic domain, (semaphorin) 6C): (TS28, immunohistochemistry) PMID:17029982
- Dact1 (dishevelled-binding antagonist of beta-catenin 1): (TS28, knock-in reporter) PMID:24681206
- Neurog3 (neurogenin 3): (TS28, RNA in situ) PMID:20235092
- Hcn1 (hyperpolarization activated cyclic nucleotide gated potassium channel 1): (TS27, immunohistochemistry) PMID:25761792; (TS28, immunohistochemistry) PMID:25761792
- Hcn4 (hyperpolarization-activated, cyclic nucleotide-gated K+ 4): (TS28, immunohistochemistry) PMID:25761792; (TS27, immunohistochemistry) PMID:25761792
- Gfap (glial fibrillary acidic protein): (TS28, immunohistochemistry) PMID:8692820
- Pcdhb16 (protocadherin beta 16): (TS28, immunohistochemistry) PMID:18279309
- Dcc (DCC netrin 1 receptor): (TS27, immunohistochemistry) PMID:11044395
- Arf1 (ARF GTPase 1): (TS28, immunohistochemistry) PMID:38227057
- Cdh6 (cadherin 6): (TS28, RNA in situ) PMID:22102170
- Slc6a4 (solute carrier family 6 (neurotransmitter transporter, serotonin), member 4): (TS27, immunohistochemistry) PMID:19625505; (TS28, immunohistochemistry) PMID:19625505
- Cadps2 (Ca2+-dependent activator protein for secretion 2): (TS28, immunohistochemistry) PMID:16506193
- Uri1 (URI1, prefoldin-like chaperone): (TS28, immunohistochemistry) PMID:9878255
- Plxna3 (plexin A3): (TS27, RNA in situ) PMID:11683995
- Slc1a3 (solute carrier family 1 (glial high affinity glutamate transporter), member 3): (TS27, RNA in situ) PMID:8601800; (TS28, RNA in situ) PMID:8601800
- Slc1a2 (solute carrier family 1 (glial high affinity glutamate transporter), member 2): (TS27, RNA in situ) PMID:8601800; (TS28, RNA in situ) PMID:8601800
- Tenm4 (teneurin transmembrane protein 4): (TS28, RNA in situ) PMID:38713721
- Plxnc1 (plexin C1): (TS27, RNA in situ) PMID:11683995
- Adgrl3 (adhesion G protein-coupled receptor L3): (TS28, RNA in situ) PMID:38713721
- Sst (somatostatin): (TS28, immunohistochemistry) PMID:19892785
- Ppfia3 (protein tyrosine phosphatase, receptor type, f polypeptide (PTPRF), interacting protein (liprin), alpha 3): (TS28, immunohistochemistry) PMID:21618221
- Cdh12 (cadherin 12): (TS28, RNA in situ) PMID:22102170
- Gpr155 (G protein-coupled receptor 155): (TS28, RNA in situ) PMID:20537985
- Cdh9 (cadherin 9): (TS28, RNA in situ) PMID:22102170; (TS27, RNA in situ) PMID:22102170
- Trmt1l (tRNA methyltransferase 1 like): (TS28, knock-in reporter) PMID:17198746

Further genes annotated to more specific terms (8):
- Tnfsf13 (tumor necrosis factor (ligand) superfamily, member 13)
- Rspo1 (R-spondin 1)
- Slc32a1 (solute carrier family 32 (GABA vesicular transporter), member 1)
- Slc17a7 (solute carrier family 17 (sodium-dependent inorganic phosphate cotransporter), member 7)
- Tnfrsf17 (tumor necrosis factor receptor superfamily, member 17)
- Septin1 (septin 1)
- Map2 (microtubule-associated protein 2)
- Dlg4 (discs large MAGUK scaffold protein 4)

Structure: hippocampus stratum radiatum
Identifier: EMAPA:35413
Parent terms: is a hippocampus layer
Child terms with annotated genes: CA1 stratum radiatum (12)
